# utilization of carbon source: decreased (acetate)

Organism: Candida albicans SC5314
Source: Candida Genome Database phenotype annotations

Genes whose perturbation gives this phenotype (1):
- WOR1 (transcription factor WOR1): overexpression, homozygous diploid, classical genetics PMID:34202465

Parent terms: is a utilization of carbon source: decreased
